# EFCAB1

Organism: Homo sapiens
Source: miEAA, miRTarBase mature

microRNAs (11):
hsa-miR-1-3p, hsa-miR-1538, hsa-miR-187-5p, hsa-miR-328-3p, hsa-miR-4639-5p, hsa-miR-4745-3p, hsa-miR-4749-3p, hsa-miR-494-3p, hsa-miR-518a-5p, hsa-miR-527, hsa-miR-6769a-3p
